Organism: Homo sapiens
Source: Harmonizome dataset CCLE Cell Line Gene Mutation Profiles
Set type: cell line
Association: gene-cell line associations by mutation of gene in cell line
Measurement: gene mutation by hybrid capture sequencing

Genes (82):
- ADAM28 (ADAM metallopeptidase domain 28)
- AKAP12 (A-kinase anchoring protein 12)
- AKAP9 (A-kinase anchoring protein 9)
- ALK (ALK receptor tyrosine kinase)
- ALPK1 (alpha kinase 1)
- ALPK2 (alpha kinase 2)
- ARAF (A-Raf proto-oncogene, serine/threonine kinase)
- ARNT (aryl hydrocarbon receptor nuclear translocator)
- ATR (ATR checkpoint kinase)
- AURKC (aurora kinase C)
- BTG1 (BTG anti-proliferation factor 1)
- CCNA2 (cyclin A2)
- CDK11B (cyclin dependent kinase 11B)
- CEP43 (centrosomal protein 43)
- CIC (capicua transcriptional repressor)
- CLTCL1 (clathrin heavy chain like 1)
- CRYBG1 (crystallin beta-gamma domain containing 1)
- DCLK1 (doublecortin like kinase 1)
- DGKB (diacylglycerol kinase beta)
- DNAH8 (dynein axonemal heavy chain 8)
- DYRK3 (dual specificity tyrosine phosphorylation regulated kinase 3)
- EGF (epidermal growth factor)
- EIF4G1 (eukaryotic translation initiation factor 4 gamma 1)
- EPHA4 (EPH receptor A4)
- EPHA6 (EPH receptor A6)
- EPHA7 (EPH receptor A7)
- EWSR1 (EWS RNA binding protein 1)
- FLI1 (Fli-1 proto-oncogene, ETS transcription factor)
- FOXP1 (forkhead box P1)
- GRIA3 (glutamate ionotropic receptor AMPA type subunit 3)
- GTSE1 (G2 and S-phase expressed 1)
- GUCY2C (guanylate cyclase 2C)
- HIP1 (huntingtin interacting protein 1)
- IL1RN (interleukin 1 receptor antagonist)
- ILK (integrin linked kinase)
- ITIH6 (inter-alpha-trypsin inhibitor heavy chain family member 6)
- ITPR2 (inositol 1,4,5-trisphosphate receptor type 2)
- JAK2 (Janus kinase 2)
- KAT6A (lysine acetyltransferase 6A)
- KMT2C (lysine methyltransferase 2C)
- MAML3 (mastermind like transcriptional coactivator 3)
- MAP2K1 (mitogen-activated protein kinase kinase 1)
- MAP3K1 (mitogen-activated protein kinase kinase kinase 1)
- MAP3K14 (mitogen-activated protein kinase kinase kinase 14)
- MAP3K19 (mitogen-activated protein kinase kinase kinase 19)
- MAP3K20 (mitogen-activated protein kinase kinase kinase 20)
- MAPK7 (mitogen-activated protein kinase 7)
- MAPKAPK5 (MAPK activated protein kinase 5)
- MYH11 (myosin heavy chain 11)
- MYLK (myosin light chain kinase)
- NCAM1 (neural cell adhesion molecule 1)
- NFIA (nuclear factor I A)
- NIPBL (NIPBL cohesin loading factor)
- NLRP3 (NLR family pyrin domain containing 3)
- NONO (non-POU domain containing octamer binding)
- NOTCH2 (notch receptor 2)
- NPR1 (natriuretic peptide receptor 1)
- NR1H2 (nuclear receptor subfamily 1 group H member 2)
- NYNRIN (NYN domain and retroviral integrase containing)
- PAX3 (paired box 3)
- PCDH15 (protocadherin related 15)
- PCM1 (pericentriolar material 1)
- PDCD11 (programmed cell death 11)
- PDE4DIP (phosphodiesterase 4D interacting protein)
- PIK3C2A (phosphatidylinositol-4-phosphate 3-kinase catalytic subunit type 2 alpha)
- PIK3C2B (phosphatidylinositol-4-phosphate 3-kinase catalytic subunit type 2 beta)
- PRKDC (protein kinase, DNA-activated, catalytic subunit)
- PTK6 (protein tyrosine kinase 6)
- RARB (retinoic acid receptor beta)
- RECQL4 (RecQ like helicase 4)
- RPTOR (regulatory associated protein of MTOR complex 1)
- SSX1 (SSX family member 1)
- STK17B (serine/threonine kinase 17b)
- STK31 (serine/threonine kinase 31)
- TCEA1 (transcription elongation factor A1)
- TEC (tec protein tyrosine kinase)
- TP53 (tumor protein p53)
- TP63 (tumor protein p63)
- TTK (TTK protein kinase)
- TTN (titin)
- VEGFC (vascular endothelial growth factor C)
- ZMYM2 (zinc finger MYM-type containing 2)

Set: SET2
Acute myeloid leukemia cell line. Human essential thrombocythemia cell line; established from the peripheral blood of a 71-year-old woman with essential thrombocythemia at megakaryoblastic leukemic transformation. (BRENDA Tissue and Enzyme Source Ontology, BTO_0004766)
